# regulation of mucus secretion

Organism: Homo sapiens
Source: Harmonizome dataset GO Biological Process Annotations
Set type: biological process
Association: gene-biological process associations from curated gene annotations
Measurement: association by literature curation

Any process that modulates the frequency, rate or extent of the regulated release of mucus from a cell or a tissue. (Gene Ontology, GO_0070255)

Genes (11):
ADA, ADORA1, ADORA3, ALOX12B, ATG5, ATG7, CYBA, NLRP6, P2RY2, PRKCE, SYTL2

Link: http://amigo.geneontology.org/amigo/term/GO:0070255
